Disease: renal hypertension
Species: Danio rerio
Database: Alliance of Genome Resources disease annotations
Description: Persistent high BLOOD PRESSURE due to KIDNEY DISEASES, such as those involving the renal parenchyma, the renal vasculature, or tumors that secrete RENIN.
Identifier: DOID:1073
Parent terms: is a secondary hypertension; is a kidney disease
Child terms with annotated genes: malignant hypertensive renal disease (5); benign hypertensive renal disease (1); nephrosclerosis (9); renovascular hypertension (41)
Evidence codes: IEA electronic annotation

Associated genes (36):
- nppa (natriuretic peptide A): implicated via orthology, IEA based on NPPA (Hsa)
- mmp2 (matrix metallopeptidase 2): implicated via orthology, IEA based on Mmp2 (Rno)
- apcs (amyloid P component, serum): marker via orthology, IEA based on Crp (Rno)
- cyp2ad6 (cytochrome P450, family 2, subfamily AD, polypeptide 6): implicated via orthology, IEA based on CYP2J2 (Hsa)
- cyp2p9 (cytochrome P450, family 2, subfamily P, polypeptide 9): implicated via orthology, IEA based on CYP2J2 (Hsa)
- cat (catalase): implicated via orthology, IEA based on Cat (Rno)
- tnfa (tumor necrosis factor a (TNF superfamily, member 2)): marker via orthology, IEA based on Tnf (Rno)
- cyp2v1 (cytochrome P450, family 2, subfamily V, polypeptide 1): implicated via orthology, IEA based on CYP2J2 (Hsa)
- cyp2ad2 (cytochrome P450, family 2, subfamily AD, polypeptide 2): implicated via orthology, IEA based on CYP2J2 (Hsa)
- cyp2p7 (cytochrome P450, family 2, subfamily P, polypeptide 7): implicated via orthology, IEA based on CYP2J2 (Hsa)
- nos2b (nitric oxide synthase 2b, inducible): implicated via orthology, IEA based on Nos2 (Rno)
- cdkn1a (cyclin dependent kinase inhibitor 1A): marker via orthology, IEA based on Cdkn1a (Rno)
- agtr1b (angiotensin II receptor, type 1b): marker via orthology, IEA based on Agtr1a (Rno)
- nos2a (nitric oxide synthase 2a, inducible): implicated via orthology, IEA based on Nos2 (Rno)
- cyp2y3 (cytochrome P450, family 2, subfamily Y, polypeptide 3): implicated via orthology, IEA based on CYP2C8 (Hsa)
- si:zfos-411a11.2 (si:zfos-411a11.2): implicated via orthology, IEA based on CYP2C8 (Hsa)
- cyp2ad3 (cytochrome P450, family 2, subfamily AD, polypeptide 3): implicated via orthology, IEA based on CYP2J2 (Hsa)
- hmox1a (heme oxygenase 1a): implicated via orthology, IEA based on Hmox1 (Rno)
- mmp20a (matrix metallopeptidase 20a (enamelysin)): marker via orthology, IEA based on Mmp7 (Rno)
- cyp2ae1 (cytochrome P450, family 2, subfamily AE, polypeptide 1): implicated via orthology, IEA based on CYP2J2 (Hsa)
- cyp2n13 (cytochrome P450, family 2, subfamily N, polypeptide 13): implicated via orthology, IEA based on CYP2J2 (Hsa)
- crp3 (C-reactive protein 3): marker via orthology, IEA based on Crp (Rno)
- cyp2j20 (cytochrome P450, family 2, subfamily J, polypeptide 20): implicated via orthology, IEA based on CYP2J2 (Hsa)
- cyp2p6 (cytochrome P450, family 2, subfamily P, polypeptide 6): implicated via orthology, IEA based on CYP2J2 (Hsa)
- mmp9 (matrix metallopeptidase 9): implicated via orthology, IEA based on Mmp9 (Rno)
- timp4.3 (TIMP metallopeptidase inhibitor 4, tandem duplicate 3): marker via orthology, IEA based on Timp4 (Rno)
- timp4.2 (TIMP metallopeptidase inhibitor 4, tandem duplicate 2): marker via orthology, IEA based on Timp4 (Rno)
- hspa8 (heat shock protein 8): implicated via orthology, IEA based on HSPA8 (Hsa)
- cyp2p10 (cytochrome P450, family 2, subfamily P, polypeptide 10): implicated via orthology, IEA based on CYP2J2 (Hsa)
- crp7 (C-reactive protein 7): marker via orthology, IEA based on Crp (Rno)
- il6 (interleukin 6 (interferon, beta 2)): marker via orthology, IEA based on Il6 (Rno)
- cyp2p8 (cytochrome P450, family 2, subfamily P, polypeptide 8): implicated via orthology, IEA based on CYP2J2 (Hsa)
- mt-nd1 (NADH dehydrogenase 1, mitochondrial): implicated via orthology, IEA based on MT-ND1 (Hsa)
- crp4 (C-reactive protein 4): marker via orthology, IEA based on Crp (Rno)
- nppb (natriuretic peptide B): marker via orthology, IEA based on NPPB (Hsa)
- crp6 (C-reactive protein 6): marker via orthology, IEA based on Crp (Rno)

Further genes annotated to more specific terms (52):
ace, ace2, adma, admb, adrb1, agtr2, avpr1aa, avpr1ab, camk2d1, camk2d2, ccnd2a, ccnd2b, cxcr3.1, cxcr3.3, dyrk1aa, dyrk1ab, eif4g2a, eif4g2b, epx, g6pd, gja1b, gja5a, gja5b, gzm3.2, havcr1,
hdac8, lama2, lcn15, map3k7, mpx, mthfr, nherf1a, nherf1b, nos1, pdgfaa, pdgfab, prkg2, prl2, ptgdsa, ptgdsb.1, ptgdsb.2, ptgs1, rela, ren, slc9a1a, slc9a1b, slc9a3.1, slc9a3.2, spp1, srsf1a,
srsf1b, zgc:153704
